Organism: Mosquitoes
Source: singleCellBase
Tissue: Gut

Markers, PMID 33188922 (2):
IRX, Sugar transporter

Markers, PMID 33188922 (2):
gambicin, Sugar transporter

Markers, PMID 33188922 (2):
C-type lysozyme, gambicin

Cell type: Cardiac cells, Gut
Subtypes: Cardia cell-1; Cardia cell-2; Cardia cell-3
Papers: Heterogeneity of midgut cells and their differential responses to blood meal ingestion by the mosquito, Aedes aegypti
